# PMC10360199-DataSheet 2.docx-4-TOPORS TOPORS

Organism: Homo sapiens
Source: Enrichr library Rummagene transcription factors
Set type: gene sets mined from supplementary tables of open-access papers
Resource: https://rummagene.com/

Genes (53):
- FASTKD2 (FASTK mitochondrial RNA regulator 2)
- URB1 (URB1 ribosome biogenesis factor)
- SYT16 (synaptotagmin 16)
- ERF (ETS2 repressor factor)
- EPG5 (ectopic P-granules 5 autophagy tethering factor)
- BEND3 (BEN domain containing 3)
- DDX3X (DEAD-box helicase 3 X-linked)
- KLHL24 (kelch like family member 24)
- WDR47 (WD repeat domain 47)
- POLR1A (RNA polymerase I subunit A)
- TRERF1 (transcriptional regulating factor 1)
- GIT2 (GIT ArfGAP 2)
- TOP2B (DNA topoisomerase II beta)
- WDFY3 (WD repeat and FYVE domain containing 3)
- TSPYL1 (TSPY like 1)
- MTR (5-methyltetrahydrofolate-homocysteine methyltransferase)
- DOCK4 (dedicator of cytokinesis 4)
- BAG3 (BAG cochaperone 3)
- DHX40 (DEAH-box helicase 40)
- UBR3 (ubiquitin protein ligase E3 component n-recognin 3)
- DIO2 (iodothyronine deiodinase 2)
- PTK2B (protein tyrosine kinase 2 beta)
- HSP90AA1 (heat shock protein 90 alpha family class A member 1)
- HSP90AA4P (heat shock protein 90 alpha family class A member 4, pseudogene)
- POM121B (POM121 transmembrane nucleoporin B (pseudogene))
- WDR36 (WD repeat domain 36)
- COPA (coat protein complex I subunit alpha)
- SF3B3 (splicing factor 3b subunit 3)
- YTHDC2 (YTH N6-methyladenosine RNA binding protein C2)
- MPLKIP (M-phase specific PLK1 interacting protein)
- DDX1 (DEAD-box helicase 1)
- NEK9 (NIMA related kinase 9)
- DMXL2 (Dmx like 2)
- ADGRL1 (adhesion G protein-coupled receptor L1)
- DOP1A (DOP1 leucine zipper like protein A)
- POM121 (POM121 transmembrane nucleoporin)
- ERCC6L (ERCC excision repair 6 like DNA helicase)
- ACADM (acyl-CoA dehydrogenase medium chain)
- ARFGEF3 (ARFGEF family member 3)
- ATG2B (autophagy related 2B)
- POM121C (POM121 transmembrane nucleoporin C)
- ERC1 (ELKS/RAB6-interacting/CAST family member 1)
- CRKL (CRK like proto-oncogene, adaptor protein)
- POLR3A (RNA polymerase III subunit A)
- TRPS1 (transcriptional repressor GATA binding 1)
- DMXL1 (Dmx like 1)
- CORO1C (coronin 1C)
- TRIP12 (thyroid hormone receptor interactor 12)
- NOL11 (nucleolar protein 11)
- CSTF2T (cleavage stimulation factor subunit 2 tau variant)
- MINPP1 (multiple inositol-polyphosphate phosphatase 1)
- TSPYL6 (TSPY like 6)
- MCM10 (minichromosome maintenance 10 replication initiation factor)

Study: PMC10360199
